Organism: Homo sapiens
Source: Probes & Drugs

Targets (4):
- MELK (maternal embryonic leucine zipper kinase): inhibitor; biochemical pActivity 8.3
- PDGFRA (platelet derived growth factor receptor alpha): biochemical pActivity 6.38
- FLT3 (fms related receptor tyrosine kinase 3): biochemical pActivity 6.75
- HASPIN (histone H3 associated protein kinase): biochemical pActivity 6.72

Compound: NVS-MELK8a
